Organism: Mus musculus
Source: Alliance of Genome Resources disease annotations
Evidence codes: IEA electronic annotation

Associated genes (1):
- Arl3 (ADP-ribosylation factor-like 3): implicated via orthology, IEA based on ARL3 (Hsa)

Disease: retinitis pigmentosa 83
A retinitis pigmentosa characterized by onset of night blindness in the first decade of life, decreased central vision in the second decade of life, and retinal degeneration that has material basis in heterozygous mutation in ARL3 on chromosome 10q24.32.
Identifier: DOID:0112140
Synonyms: RP83
Parent terms: is a autosomal dominant disease; is a retinitis pigmentosa
